Gene list: lars2
Species: Danio rerio
Database: FishEnrichr library GO Biological Process 2018
Set type: genes annotated to a Gene Ontology biological process

Genes (49):
abce1, aimp1b, eef2l2, eefsec, efl1, eftud2, ftsj1, gars1, gatb, gfm2, gtpbp1, gtpbp2b, iars2, mars1, mrpl23, mrpl24, mrpl41, mrpl47, mrpl51, mrpl52, mrps11, mrps24, mrps7, mrrf, mterf3,
mtrf1, nipbla, nipblb, ptcd3, rad21a, rars2, rpl15, rpl17, rpl22, rpl24, rpl26, rpl29, rpl31, rpl36, rpl7a, rpl7l1, rps14, rps4x, rps5, si:dkey-37o8, si:dkeyp-94h10, tars1, tsfm, zc3h15
